renal cell carcinoma
Homo sapiens, Harmonizome dataset HPO Gene-Disease Associations

A carcinoma arising from the renal parenchyma. The incidence of renal cell carcinoma has increased by 35% from 1973 to 1991. There is a strong correlation between cigarette smoking and the development of renal cell carcinoma. The clinical presentation includes : hematuria, flank pain and a palpable lumbar mass. A high percentage of renal cell carcinomas are diagnosed when an ultrasound is performed for other purposes. Diagnostic procedures include: ultra sound, intravenous pyelography and computed tomography (CT). Radical nephrectomy is the standard intervention procedure. Renal cell carcinoma is generally considered to be resistant to radiation treatment and chemotherapy.. A heterogeneous group of sporadic or hereditary carcinoma derived from cells of the KIDNEYS. There are several subtypes including the clear cells, the papillary, the chromophobe, the collecting duct, the spindle cells (sarcomatoid), or mixed cell-type carcinoma. (Experimental Factor Ontology, EFO_0000681)

Link: http://compbio.charite.de/hpoweb/showterm?id=HP:0005584
Set type: phenotype
Association: gene-phenotype associations by mapping disease genes to disease phenotypes
Measurement: association by data aggregation

Genes (32):
AKT1 APC AXIN2 BAX BUB1B CDC73 CTNNB1 DCC EP300 FGFR3 FLCN FN1 HNF1A MCC MET MLH3 NRAS OGG1 PDGFRL PIK3CA PRCC PTPN12 PTPRJ RAD54B RNF139
SDHB SLC49A4 TFE3 TP53 TSC1 TSC2 VHL
